Gene list: Neurogenic diabetes insipidus
Species: Homo sapiens
Database: Enrichr library Rare Diseases GeneRIF ARCHS4 Predictions
Set type: genes associated with a disease
Resource: https://www.ncbi.nlm.nih.gov/gene/about-generif

Genes (200):
PHF24, AK5, FBXL16, KCNA1, ASPNAT, NDRG4, PACSIN1, UNC80, DIRAS2, KIAA0513, CLIP3, PRKAR1B, SYT7, GABRD, RAP1GAP, NCDN, GRIN1, CA11, ABCA2, SNAP25, TUBB4A, FAIM2, CPNE6, NFASC, DDN,
NPTXR, DIRAS1, TPD52L3, CPLX1, ATP2B2, KCNT1, SNAP91, KCNC3, MAP1A, B3GAT1, NCS1, CCK, ATP2B3, PTPRT, CHRM1, SCN2B, ATP1A3, CYS1, CLCNKA, PKD1, ATP9A, MAPK8IP2, KCNJ9, MGAT5B, NAPB,
MAPRE3, KCNQ2, SYT1, NRGN, SLC17A7, EPB41L1, JPH3, UNC13A, ADAM11, SLC6A7, ANK2, SEPTIN5, CAMK2B, AGAP2, CNTNAP1, STX1B, CHN1, PRKCE, SLC22A12, CLSTN3, HIPK2, TMOD2, STXBP1, SPTBN2, CABP1,
CRTC1, ZNF365, HCN2, CAMK2A, HAPLN4, PSD3, BSN, TPPP, PNMA8B, SYNGR1, PITPNM3, PHYHIP, TEF, SLC34A1, KNDC1, PPP2R2C, KCNS1, SPTBN4, DNM1, APLP1, RAPGEF4, NPHS2, SLC22A17, GRIN2A, RIMS3,
TCP11, SLC1A2, DLGAP1, NGEF, GNAO1, SCAMP5, GABRA1, RAB6B, SH3GL2, KCNH3, FAM163B, PEX5L, UNC5A, VSNL1, CEND1, LYNX1, STX1A, DLG4, KIF5A, RGS22, UMOD, RP11-98J23.1, HPCAL4, CPLX2, PSD,
CRISP2, LONRF2, OLFM1, CALM1, DLGAP3, RP5-1187M17.10, ADGRB2, RAB3A, RUNDC3A, MAPK8IP1, PRRT1, VAMP2, FAM153B, SYN2, RBFOX3, IDS, KCNJ1, SULT4A1, TMEM151B, SYP, PREPL, RP11-384K6.6, HECTD4, FAM131B, DNAJC6,
SYN1, PAQR6, CDH16, NRXN2, CHD5, RASGRF1, SLC60A1, KCNC1, NDRG2, SNPH, CADM3, SPTAN1, PCLO, CAMTA2, DOCK3, SEPTIN4, GAS7, AKAP4, SLC12A1, LMTK2, BRSK1, KIF1A, ARNT2, CAMK2N1, KCNA2,
SRCIN1, PLEKHB1, PHF7, SLC8A2, PDZD4, HPCA, CAMKK2, SLC6A17, CDK5R2, KCNJ4, GABBR1, MTURN, ADCY1, SNCB, KCNC2, SLC12A5, CDH22, SV2B, GALNT17, FSCB, IQSEC3, PRKCZ, LGI3, PCDHGC5, EGF
